Organism: Homo sapiens
Source: Rat Genome Database disease ontology annotations
Evidence codes: IAGP association of genotype and phenotype

Genes annotated directly (2):
- DDX3X (DEAD-box helicase 3 X-linked): IAGP from ClinVar PMID:25741868
- KMT2A (lysine methyltransferase 2A): IAGP from ClinVar PMID:22795537

Disease: Snoring
Rough, noisy breathing during sleep, due to vibration of the uvula and soft palate.
Identifier: DOID:9000962
Synonyms: Snorings
Parent terms: is a Respiratory Sounds
